microRNA set: CPNE1
Species: Homo sapiens
Database: miEAA, NPInter mature

microRNAs (38):
- hsa-miR-92a-1-5p
- hsa-miR-125a-3p
- hsa-miR-196b-3p
- hsa-miR-3156-5p
- hsa-miR-320d
- hsa-miR-1229-3p
- hsa-miR-449b-3p
- hsa-miR-1205
- hsa-miR-133b
- hsa-miR-4429
- hsa-miR-148b-3p
- hsa-miR-125b-1-3p
- hsa-miR-485-3p
- hsa-miR-455-3p
- hsa-miR-490-3p
- hsa-miR-532-3p
- hsa-miR-23c
- hsa-miR-135b-5p
- hsa-miR-34c-5p
- hsa-miR-449a
- hsa-miR-320b
- hsa-miR-331-3p
- hsa-miR-130a-3p
- hsa-miR-217-5p
- hsa-miR-34a-3p
- hsa-miR-320c
- hsa-miR-378a-5p
- hsa-miR-221-3p
- hsa-miR-128-3p
- hsa-miR-4319
- hsa-miR-23b-3p
- hsa-miR-500a-3p
- hsa-miR-125b-5p
- hsa-miR-181b-3p
- hsa-miR-25-3p
- hsa-miR-23a-3p
- hsa-miR-151a-3p
- hsa-miR-4262
